Organism: Gallus gallus
Source: Gene Ontology annotations
Aspect: biological process
Evidence codes: IDA direct assay; IEA electronic annotation

Genes annotated directly (3):
- B2M (beta-2-microglobulin): involved in, IEA
- NFKB1 (nuclear factor kappa B subunit 1): involved in, IEA
- TAS2R40 (taste 2 receptor member 40): involved in, IDA PMID:25180257

GO term: cellular response to nicotine
Any process that results in a change in state or activity of a cell (in terms of movement, secretion, enzyme production, gene expression, etc.) as a result of a nicotine stimulus.
Identifier: GO:0071316
Parent terms: is a response to nicotine; is a cellular response to chemical stimulus
